Gene set: PMC6996360-HEP4-4-219-s001.xlsx-M5 JV-up-Ensembl Gene Name
Species: Homo sapiens
Database: Enrichr library Rummagene signatures
Study: PMC6996360
Set type: gene sets mined from supplementary tables of open-access papers
Resource: https://rummagene.com/

Labelled up (241):
AADACL4, AARS1, ABCB11, ABCB6, ABLIM1, ACAA2, ACE, ACOT11, ACOT9, ACSBG2, ACSS2, ADAT1, ADHFE1, AGR2, AIF1L, AKAP12, ALDH5A1, AMY1A, AMY1B, AMY1C, AMY2A, AMY2B, ANAPC13, AP1B1, APBB1IP,
ARG1, ASPDH, ATP7A, ATP7B, BCO2, BMS1, BTBD10, C4BPA, CALM3, CALR, CAMK1, CASP8, CD81, CEBPB, CEMIP, CEP128, CFAP298, CLIC1, CMAS, CMTM8, CPA1, CPT1A, CRELD2, CRLF1, CTNNBL1,
CYP2U1, CYP51A1, DAPK1, DBN1, DHCR24, DHRS9, DNAJB11, DNASE1L2, DNASE1L3, DOCK2, DPF2, DTNA, EBPL, ECI1, EDEM1, ELF3, ENDOU, EPAS1, EPB41L5, EPN2, EPPK1, ERLEC1, ETHE1, EXT1, EXT2,
EXTL1, FABP3, FARP2, FERMT1, FICD, FST, FTSJ3, GANC, GCH1, GLUL, GMPPA, GMPPB, GRAMD1B, GRN, GTF3C2, H2AX, HADH, HARS2, HEXIM1, HIP1, HLCS, HMGCR, HMOX2, HR, HSD17B7,
HSD3B7, HSP90B1, HSP90B2P, HSPA5, HYAL1, IFI30, IFI35, IMPACT, IRS1, ISYNA1, KANK1, KAZN, LAPTM4A, LIG1, LRRFIP2, LSS, LTBP4, LYG2, MANF, MAPK14, MAPK4, MAPK8IP1, MEP1A, MET, METTL2A,
METTL2B, MLXIPL, MMP19, MMP9, MSMO1, MX1, MX2, MYO10, NAGK, NAP1L3, NFKB2, NQO2, NSDHL, NTPCR, NUP210L, OCLN, OSGIN1, OXCT1, OXNAD1, PARN, PCDH15, PCK2, PCMTD1, PCNA, PDIA4,
PDIA6, PDLIM3, PI16, PIK3CB, PKP1, PLD4, PLEKHA1, PLS1, PLXNB3, PLXND1, POMT2, POR, PPT2, PRKCSH, PSMC5, PSMD1, PTPN1, RAD50, RBBP7, RDH12, RELA, RETSAT, RHBDF1, RHBDL2, RMDN2,
RNF111, RNF157, RNF24, SAA1, SAA2, SC5D, SCARB2, SEC23B, SEMA3C, SEMA3F, SEMA4B, SH3BP4, SIGMAR1, SIL1, SLC16A8, SLC23A2, SLC35A1, SLC35B1, SLC35E2A, SLC35E2B, SLC35G1, SLC38A6, SLC39A14, SMARCA5, SMC4,
SMC6, SMOX, SORCS2, SPART, SPATS2L, SQLE, SQSTM1, SRP14, STARD10, STEEP1, SULT2A1, SYNPO, TAOK2, TBC1D5, TBCB, TDP2, TENT5A, TGM2, THUMPD1, TINAGL1, TM2D2, TM9SF3, TMPPE, TNFRSF11B, TRANK1,
TSPAN17, TTLL4, TUBG2, TXNDC5, UBA5, UCP1, VAPB, VASN, VIL1, XRCC6, YME1L1, YPEL5, ZFAND2A, ZFAND6, ZMYND19, ZYG11A
